# CYANOCOBALAMIN

Organism: Homo sapiens
Source: Probes & Drugs

Targets (6):
- MMACHC (metabolism of cobalamin associated C): cofactor
- MTHFR (methylenetetrahydrofolate reductase): cofactor
- MMAA (metabolism of cobalamin associated A): binding agent
- MTR (5-methyltetrahydrofolate-homocysteine methyltransferase): cofactor
- MMUT (methylmalonyl-CoA mutase): cofactor
- MTRR (5-methyltetrahydrofolate-homocysteine methyltransferase reductase): cofactor
